Organism: Homo sapiens
Source: Enrichr library Rummagene signatures
Set type: gene sets mined from supplementary tables of open-access papers
Resource: https://rummagene.com/

Labelled down (497):
CHAF1B, TUBB, CDCA8, LIMA1, ASF1B, ANKRD27, SPC25, ALDH1A1, MEST, CLSPN, SSTR1, CCDC81, CAV2, CENPK, ZWILCH, H2AC4, SACK1D, RAD18, SKA3, ZNF703, KIF4B, AUNIP, BATF3, RELN, ATP6V0A4,
SCN9A, HERC4, BUB1, GADD45B, CFLAR, BMP6, PDLIM5, KCNK3, SGTB, PLAAT1, WWC1, NUF2, RAD54L, CHTF18, MTFR2, KRTAP1-4, PCDH10, CCNB1, UBE2C, NRK, CGNL1, PODXL, BLM, DSP, DUSP1,
MYCT1, EPSTI1, TMEM237, TPD52L1, MAGEE1, BDNF, CEP78, KCNJ8, ADAMTS13, MYB, KIF4A, CAV3, BUB1B, FGD4, DPF3, UHRF1, BRCA1, PAX6, LSM11, TUFT1, BRIP1, NEXN, PPP1R3C, KRTAP1-5, SGMS2,
ANKRD13A, EGF, CCNA2, FANCA, CNN2, OIP5, THBS1, FLNC, MAP3K7CL, GCNT1, STK32B, ORC6, CTPS1, MYL12B, CDCA7, CALD1, OR2M3, LMO7, MYADM, ATP8B1, F3, ENC1, TRIM6, RCAN1, NFIB,
S100A10, RNF182, TPM1, RGMB, CTNNAL1, ROR1, SORBS1, ELOVL2, GSTCD, ITGA6, SMURF2, TYMS, KRTAP1-1, HSD17B6, POLQ, CCDC85C, GINS1, H2AC8, DSCC1, ORM1, OR2M7, VGLL3, LGALSL, OXTR, DIAPH3,
CKAP2L, PKP4, ADARB1, NLN, SKA1, NDC80, CCNE2, CENPF, ACTG2, TUBA1B, HMMR, MAD2L1, STX12, BNC1, TUBA1A, RRM2, CDC25C, STXBP6, DDAH1, SULT1E1, DDIT4L, CLIC4, CCN1, E2F2, TK1,
PKMYT1, MYBL1, CCDC85A, CCN2, DKK1, KCTD4, CAV1, SEMA3C, GPRC5A, RACGAP1, ACTN3, SAMD4A, TBC1D2, INHBB, CEP55, MELK, PRC1, ZDHHC2, HSD11B2, TIMP3, PPP1R13L, RGS4, RBL1, ADGRG6, MMS22L,
TUBB4B, ANLN, CORO1C, GBP3, E2F1, LMNB1, SH2D4A, CPPED1, TUBA1C, RALGPS2, NTF3, ZG16B, SLIT2, KNTC1, HTR2B, PRIM1, MACIR, GHR, FGF1, MB21D2, NCAPG, PEAR1, SPATA31A6, EFNB2, RRAS2,
COBLL1, TM6SF1, UGCG, NLRP5, TRAK1, MYL12A, TPX2, ALPK2, OR2M2, UBASH3B, XYLT1, FANCI, TBC1D31, ACTA2, NIPAL3, KIF20A, UAP1, AMIGO2, SPATA31A3, YWHAH, USP53, CDC45, SYNE1, HELLS, POLE2,
LRRN3, ANKRD1, HBEGF, ITIH5, ADRB2, LYPD6B, KIF23, CLDN1, FANCD2, RAD51, BBOF1, SLC22A15, NEDD4L, IPO5, GADD45A, DNAH10, DDIAS, HAUS8, ANXA3, RBM24, MPP4, SYNPO, TICRR, ATAD2, DAB2,
LYPD6, ARSJ, ATL3, BIRC5, SHCBP1, ORC1, MYOF, AJUBA, SCN8A, ARL4A, PPP4R4, LRRC38, TMEM47, PDCD1LG2, MGLL, FAXDC2, ERCC6L, FAR2, AP1S3, CENPE, PIMREG, RBMS3, IRAG1, HJURP, CDCA5,
KIFC1, PBK, CALM2, STIL, HYI, ARHGEF28, SPATA31A1, KIF20B, KRT19, HACD1, PSAT1, CPED1, GNAZ, FREM1, RAB3B, KIF2C, CDK1, PTX3, H3C15, CAVIN1, SPATA31A7, HMGB2, FILIP1L, CRIM1, ATP10A,
SCHIP1, NRXN3, LIMCH1, CENPQ, SPATA31C2, SLC25A4, PSRC1, VASP, FST, SLC8A1, LMOD1, CCBE1, H3C13, EMP1, NPPB, SH2D5, MYOCD, PLCE1, RFC4, AURKB, UTRN, NABP1, ASPM, DEPDC1, KALRN,
TUBB2A, MKI67, FSTL3, EPG5, PAPSS2, BARD1, ST6GALNAC5, SGK1, ARHGDIB, FAM241B, FOXA3, GTSE1, TOP2A, ACTN1, EVA1A, SHROOM3, DLGAP5, MCM6, GBP1, KIF11, DEPDC7, HKDC1, FBXO5, FRMD3, KCNK2,
ADRA1B, CFL2, MSRB3, SPATA31E1, TIAM1, PVR, TTK, ERCC2, H1-5, TOX, FRMD6, MET, NF2, KRTAP1-3, CENPU, ANXA1, LIMS2, DLC1, ITGB1BP2, MND1, CD274, NUSAP1, TRAF5, MYPN, FOXM1,
EDN1, ANXA8, CDKN2C, ATP2B4, SHISA3, TRAIP, CCNB2, NCAPG2, COL25A1, PMAIP1, TRAM2, AMOTL2, UBE2T, RCAN3, ASTN2, SNX24, SPATA31A5, BMPER, HOXB9, KCNS3, JPH4, ESCO2, SAMD12, PSCA, SKA2,
SPATA31C1, SLC16A7, CDCA7L, ARL6IP6, CLCN4, PLEKHA2, COL4A4, NMT2, KRT80, PLK4, CENPA, PHLDB2, AHNAK, DCLRE1B, SPATS1, DTL, KNL1, CDKN3, TUBB6, CDC25A, TRPC4, CDCA3, MICAL3, ACTB, KLF6,
CSRP1, PRR11, ADAMTS1, PLCL2, IQCJ-SCHIP1, KIRREL3, ZWINT, OR2M5, AFAP1, RAD51AP1, SLC7A1, DUSP9, TENM2, OGFRL1, PRUNE2, PDE11A, KRT18, NUAK2, PCLAF, FOXD1, INTU, H3C14, RECK, MCM5, ZNF467,
ACTG1, CENPM, KIF15, KRT33A, EZR, FERMT2, RFLNA, CDC20, CMKLR2, PSMC3IP, CNN1, DENND2D, MCM10, WDR1, PRIM2, S1PR1, KLF2, ANXA8L1, DMD, KIF18A, JPH2, GRB10, ACAT2, PPP1R3B, ANO4,
HNMT, PLPP3, SPAG5, ORM2, SAMD13, NEDD9, ZGRF1, TCF19, TIAM2, GINS4, GBP2, MRGPRF, TRIP13, AOX1, WNK4, PRKAG2, CDT1, LATS2, DAW1, TACC3, EXO1, GINS2

Gene set: PMC4046657-12864 2013 5655 MOESM2 ESM.xls-Significant down-GeneName
Study: PMC4046657
